1
Drosophila melanogaster, TFLink, small- and large-scale evidence

Targets (13):
Glyp, Mybbp1A, jp, CG42353, tok, fz, apt, CG42354, larp, RpL36, CG9216, CG13630, apt-RB
